Set: regulation of phosphoprotein phosphatase activity (GO:0043666)
Species: Drosophila melanogaster
Database: FlyEnrichr library GO Biological Process GeneRIF
Set type: genes linked to the term through PubMed papers that mention both

Genes (23):
- N (Notch)
- da (daughterless)
- E(spl)m8-HLH (Enhancer of split m8, helix-loop-helix)
- wdb (widerborst)
- tws (twins)
- Cenp-C (Centromeric protein-C)
- wrd (well-rounded)
- Akt (Akt kinase)
- Polr2A (RNA polymerase II subunit A)
- emc (extra macrochaetae)
- tay (tay bridge)
- CycG (Cyclin G)
- Pp1-87B (Protein phosphatase 1 at 87B)
- mts (microtubule star)
- CG3632 (uncharacterized protein)
- dpp (decapentaplegic)
- stg (string)
- flfl (falafel)
- flw (flapwing)
- Moe (Moesin)
- Ask1 (Apoptotic signal-regulating kinase 1)
- Mkp3 (Mitogen-activated protein kinase phosphatase 3)
- 192347
